FAD dependent oxidoreductase
Homo sapiens, Harmonizome dataset InterPro Predicted Protein Domain Annotations

Link: https://www.ebi.ac.uk/interpro/entry/IPR006076
Set type: protein domain
Association: protein-protein domain associations by sequence similarity to domain signatures
Measurement: association by computational motif search

Genes (9):
- PIPOX (pipecolic acid and sarcosine oxidase)
- DDO (D-aspartate oxidase)
- FOXRED1 (FAD dependent oxidoreductase domain containing 1)
- PDPR (pyruvate dehydrogenase phosphatase regulatory subunit)
- DAO (D-amino acid oxidase)
- SARDH (sarcosine dehydrogenase)
- L2HGDH (L-2-hydroxyglutarate dehydrogenase)
- DMGDH (dimethylglycine dehydrogenase)
- GPD2 (glycerol-3-phosphate dehydrogenase 2)
